# dendritic cell proliferation (GO:0044565)

Organism: Rattus norvegicus
Source: miEAA, GO Annotations indirect mature

microRNAs (1):
rno-miR-98-5p
